Set: DMRTA1
Species: Homo sapiens
Database: Harmonizome dataset JASPAR Predicted Human Transcription Factor Targets 2025
Description: DMRT-like family A1.  (NCBI Entrez Gene Database, 63951)
Link: https://ncbi.nlm.nih.gov/gene/63951
Set type: transcription factor
Association: target gene-transcription factor associations predicted using known transcription factor binding site motifs
Measurement: association by computational motif search

Genes (1317):
H3C7, H4C15, OR8I2, AKAP17A, BPY2B, BPY2, ZNF429, OR4M2B, ZNF679, OPN1MW3, GYPE, OR2T5, ADH1C, MPG, GPHRA, AMTN, RGS21, TLR6, RGS18, LIPH, DYRK1A, FPGT-TNNI3K, IL36RN, OR5AC2, OR2B6,
ANGPTL3, ZNF479, KCNU1, OR2T6, NOX4, SELENOP, SGCG, TLR1, OR1J2, KDM4F, ISG20, SCAND1, CD99, DLC1, ROS1, PLA2G5, OR10Z1, ZFAND2B, DUSP28, SERPINA9, BUB1B-PAK6, PEX39, ASB14, ASB17, OR4M1,
TRIM49D2, LRRN3, GCNT1, RFPL4AL1, RFPL4A, PCDHGA6, TTR, FAM3C, CFAP206, SPTA1, MAP3K19, ZFPM2, PRR23D2, CENPS-CORT, PDLIM5, CSN1S1, CDY1B, CDY2B, PCDHA7, ST18, SOD3, RGS1, TRIM49, CD300LD, PCDHA2,
CAPNS2, ATP7A, PGK1, GFRA2, ERCC6L2, AP1AR, ABCB5, ITFG1, A4GNT, DNAJC10, CD207, ADGRF4, ZNF800, IGIP, ADHFE1, ZFP64, ZP4, OR4F17, SOAT2, CSNK1G3, SERTM2, OR4A16, AKR1C1, IAPP, TBC1D19,
ARHGAP11B, SLTM, KLHL41, IL2, PIK3CG, OSBPL1A, METTL21C, MMP1, KRCC1, CCDC91, CLEC1B, PLCL2, ABHD2, S1PR1, SPATA31A1, DNAI7, RAD50, IL5, USP30, UBAP1L, KLHL31, PLPP6, CNKSR2, TANK, PDXDC1,
LAMP5, AMY1B, HLA-G, CLDN10, TAS2R19, RBPJ, TECTB, PGC, SLC25A46, MARCHF7, MAP3K7CL, CNTNAP4, TRAK2, HYAL4, TUBG2, OGN, ZNF397, TARP, ZBTB10, SNRPN, H2AL3, WDR7, PLPPR2, OR2J1, DRD3,
SPRY1, SPINK7, RPL21, AADACL2, OR4D1, NXF3, NOX1, HEMK2, CLDN24, LAIR2, OR51A7, CSTL1, GNAI1, BPY2C, FNDC7, ACOD1, FMO4, MTLN, SKOR2, THOC3, VWF, OR6C6, SNX24, OR14J1, ZNF770,
OR4C13, TMEM71, GKN1, LSM6, TSHZ1, ZFX, LYG2, GBP5, GYPB, ZNF658, AGBL3, LRRC66, OR2J3, HTR2B, KERA, CLEC12B, RAB6C, OR6C1, ASB9, ADGRF1, CCP110, OR2T27, DDX3Y, SOSTDC1, TOPORS,
DHX40, OR51F1, SLC2A2, COL28A1, IFI44, TGIF1, SCPPPQ1, RNF180, OR4D2, PPP1R2B, DGKB, DEFB134, PCSK2, ZNF462, GREM1, INCENP, PCDHB12, ASIC5, NCF2, OR5K4, SMTN, PPP1R9A, CRX, H2BN1, OR8H1,
RPS27A, OR8K3, SPX, GYS2, GARS1, FDXACB1, AMY2B, SMARCA2, INSL5, GLB1L3, USP15, ETFRF1, FAM153A, GAGE12B, NGLY1, RBAK-RBAKDN, NBEAL1, UGT2B28, AKR1C8, HMGCLL1, EHHADH, OR1A2, ATF6, BZW1, SLC22A5,
KCNE2, CPA4, FAM186A, SPATA31A7, SPATA31A5, KLF7, IARS2, CDC73, DMXL1, ANKRD22, OOSP4A, KRTAP5-11, NUTM2B, OR6C76, GLYATL1B, FETUB, MCCD1, ABCG2, SCYGR10, TRIM77, DCAF8L2, LYZL1, SLC34A2, NACA2, RLIG1,
VEPH1, WBP1L, OR8H2, PCMTD2, AGXT, DEFB129, NCAPG, OCM2, TRIM48, GET1, BTRC, ACKR4, NPY5R, OR4L1, SLC25A21, LUM, SLC10A6, CAVIN4, MEIOB, P2RY12, OR51I2, HIF1AN, LHX6, TRAPPC2, OFD1,
OR52N2, PPP1R42, CCL23, PDHA2, DUSP22, ARMS2, RNASEH1, IL18RAP, TMPRSS15, NR1H4, ITIH2, TAAR6, GZMK, DDX11, GPR85, PCBP2, LRIT3, ITPR3, MFSD11, MSH4, OR2T35, OPRPN, ABCA6, TAFA2, BCAP29,
OR51A2, POSTN, SMAD3, GPR21, MMP8, KRTAP6-3, TEX46, ATAT1, SLC15A2, EPHX2, TSPAN13, PLOD2, CA3, TMC1, COL10A1, METTL9, NKD2, IL20RB, OR4A5, SCN7A, KRTAP19-4, OSGEPL1, VN1R1, ITGA10, CD68,
GDF10, SSBP3, GPR34, TUNAR, PLAC8L1, COX4I1, NEBL, MRAP, IL17F, OR8J2, CMC4, SBSPON, H2BC4, APOH, FOXR2, KLF5, ACLY, ODAD4, XCL1, OR4Q3, NSG1, EXOSC8, PELI2, ZFP1, FAM236C,
ITFG2, TYRP1, MOCS2, TDO2, OAS1, SCOC, SCG3, RHAG, SLC17A1, TMEM225, HDAC8, CRLF2, DDX60L, COX7B, ANKS4B, NBPF6, CLDN12, P2RY13, KDM3A, COPS5, OR1C1, CMKLR2, PNKD, CCDC30, RASSF9,
STATH, MMP10, MAGI1, MARVELD2, ARTN, PCDHA12, FGF7, PCDHB7, UBASH3A, ADGRL4, ACSBG1, FGF12, CFHR4, ACR, MYH8, C8A, GLYAT, KCNN2, KRTAP15-1, IL26, RTL8C, OR2AJ1, CPA5, OR5B3, PDP2,
ZNF701, ATP10D, LMO3, OR8U1, DDI2, BTNL2, PARP9, C8B, NUTM2D, NUTM2A, PALMD, ASB18, PCDHA4, COLEC10, ALG13, OR4B1, SMCO3, NDST4, ZNF577, SPINK14, PBX1, RPS20, CCDC50, ACVR1B, SLAMF7,
SLC45A2, OR2L5, MYL1, RAB3C, OR2B3, NPHP1, CYSLTR1, ZNF606-AS1, DEFB127, CCDC141, OR5B12, RGS22, SCG2, TMEM45B, PSMB9, SLCO1B3-SLCO1B7, SRPK2, DYTN, TAFA4, FUT1, FGF21, YWHAQ, CFAP47, TXNL1, OR1B1,
SPACA5B, SGCD, MMP12, PCDHB16, ADAR, RFPL4B, PGAP1, OR13G1, KIFBP, CFAP141, BAG3, PANX3, OR4A15, EPCIP, SLC19A1, UHMK1, B9D1, ABHD12B, DEGS1, NOSTRIN, CCDC180, ZNF431, TBC1D23, OR9H1, PLSCR2,
C1QBP, OR1L1, LRRTM4, IFI16, AKR1A1, KRTAP20-4, KLC3, LDLRAD2, PYDC5, TARS2, LIN28B, ALDH1A1, CCDC66, BCHE, OR4F15, URB1, SUOX, LCA5, UBQLN2, TRDN, UBN1, OLIG1, OR1J4, CHURC1-FNTB, EFNA1,
ZNF66, NBPF19, TMPRSS11B, PATL1, ACSBG2, MAPK8, OR52L1, DMRTB1, AGMO, UGT2B7, KCNJ1, LIMS1, ZNF684, PRRC2C, SRGN, ICOS, ASCL4, GALNT3, ITPRID2, RXFP2, TECTA, TPRX1, SFTPA1, IDO1, ZNF85,
PARS2, KCNJ15, CCDC175, MICAL1, BMPR1A, CRIPT, PRC1, SLC6A2, MIX23, MROH9, ZNF614, SCAP, DTD2, UBXN10, HTR3E, GRWD1, HSD17B10, TEC, FOXD4L4, SLAMF6, MMP7, ROCK2, ZNF549, CEP78, ARL4D,
NECTIN3, KRTAP12-3, CEBPZOS, OR2T7, CALD1, SCML1, OR10G9, WDR12, MROH2B, MRRF, RBMS3, TAS2R10, TRAT1, OR5H2, ESD, HTR2A, ITIH4, ZNF202, PCDHGC4, APBB1IP, DDX56, RUNX2, MAB21L2, CADPS, KLHL4,
FAM47B, NRBP1, TMEM123, TRIM64, SPATA31A6, TMEM17, IGFL2, CALCRL, DUSP21, LIPF, CYB5R2, NR5A2, N4BP1, GDNF, SPATA22, PCDHGA12, MRI1, SEPTIN14, DEUP1, TYRO3, UNCX, BIRC2, ATP1A4, ZNF451, SOCS4,
GABRR3, RORA, PRPF38B, NEK6, DEFB114, ZNF18, LRRC52, SDC2, CSPG5, COQ5, CYP2A13, ZNF682, LIMCH1, OR2T10, IL36A, GNG11, PRDX5, TNFSF4, EFCAB13, NECAP1, ZNF286A, PPP2R1A, RFC5, TLK1, IGSF11,
DUXB, DMAC1, OVCH2, ZSWIM8, OR52E5, SMIM36, THEMIS, NIPA1, SLFNL1, SNX7, SLC26A3, OR6T1, SACK1A, OR4P4, TMEM33, C1GALT1, FAM236B, GJA9, TBATA, IL12RB2, PRPF38A, HKDC1, CCL5, MST1R, SPSB4,
ZNF45, OR5A1, HEXIM2, SRFBP1, OR51T1, GPR52, PRAMEF9, RPA3, DYNC2LI1, RHCE, AMELX, IL9, ADIPOR2, LRFN3, RTL3, AMY1A, PMEPA1, KLHDC10, UNC13C, STXBP2, OGDH, ETV2, PGCKA1, CLEC12A, BPIFA2,
NPSR1, OR12D2, ZPLD1, ZRANB1, OR2F1, ARL14EPL, LPA, SEMA3C, ART4, ZNF778, RWDD1, RHOH, H2BC12L, DHFR2, SLC38A6, TRMT5, CP, IFI44L, PCDHA11, AIG1, DSPP, ANKRD53, NAA20, OR5AR1, VWA3A,
NAB1, ZDBF2, VCF1, YAE1, SLC13A4, GJE1, MAPK6, ZNF112, NANOS2, SAP30BP, RECQL5, RAP1A, POLA2, KCNMB3, RRAD, FFAR3, LIPI, AHSP, SLC10A4, LRRC8D, H2BC5, OR1K1, CELA3A, MPL, TEX101,
OR10AG1, DEFB108B, OR5L2, QPCT, PPP4R3B, NFKBIZ, MRPS10, SNRNP70, TRPM6, OR6S1, MACO1, VCX, OR8K1, TMEM235, RERG, RANBP3L, ZBTB33, CRYGC, ELSPBP1, MTG1, TAS2R50, UBE2E3, LPAR4, MAGOHB, ARID1B,
GABRA2, MYCBP2, ANGPTL5, CA1, ARFIP1, POLG2, SHF, LEUTX, TSSK2, ITM2B, APELA, PTPN22, DNAJC5G, IRF2-DT, DGAT2L6, EVI2A, OR4D11, NXPE4, DIO2, PAPOLA, FAM177B, VIT, PCDHA9, STK31, UTP6,
CSRP1, VAPB, RHOXF2, SLC4A5, OR2D2, OR2W3, GALNT15, DEFB109B, IBTK, KAT14, CTXND1, SULT1C4, LGALS8, HSD17B8, RBM33-DT, DMD, CD40LG, STX7, LRRN4, PNRC2, SPATA9, OR2W1, MYH2, SEMG2, PAN3,
TAS2R16, ST8SIA1, DDX1, LMLN, DRC9, NFYC, PRSS38, ASB11, ABCA4, CCR8, SCLT1, CENPI, MYO6, USP25, FANCD2, OPN3, GPD1L, BAAT, TPD52, ZDHHC2, CPHXL, TAAR1, NME7, BLZF1, LYSMD1,
TRRAP, PXDNL, LACTB, C1QTNF9, CSAG2, DPP10, NTNG2, KCTD3, KRTAP22-1, RBPJL, F9, TMEM191B, SPRR2A, PTN, OPALIN, RAMP2, GIMD1, TNFSF10, GLRA3, OR2L3, IL33, GRAP2, TTPA, SPDYA, OR10A4,
CTNNA3, CHIA, MMAA, RNLS, CCDC54, KIR3DL3, EPYC, PSKH1, NOBOX, HAO1, SLC44A1, ANXA9, AKR1E2, SLC9A9, TFAP2B, TMC3, CMC1, GLYATL3, PRR32, GP2, LSM11, OR8K5, ZNF892, PCDHB3, OR1E2,
SLFN12, IFNA8, CDK8, OR2AK2, EFCAB5, FPR1, DEFB113, TAF9B, PRRG4, CLDN14, COX5A, ATPAF1, TTLL10, GSTA2, RNASE9, SLC10A5, SLC37A3, TUSC3, MUC13, HBQ1, SSBP1, KRTAP2-3, ZNF711, RRP15, LRIT2,
PPM1A, HEPACAM2, NEU4, CCDC170, MPP2, MAVS, PMEL, GLRA2, LRGUK, PKHD1, COL11A1, CNOT10, P2RY10, GFM2, NSA2, CRB1, FAM228A, GMPS, PRPS2, SMIM19, LCN15, OR52N4, TTPAL, RIPOR2, MEF2B,
RFXANK, BORCS8-MEF2B, GALNT1, BSN, CCDC28A, GIGYF2, ETFBKMT, IZUMO3, MTRF1, CDH19, NUGGC, GLCCI1, OR5T3, NENF, PCYOX1, FZD6, PRPS1L1, ZFYVE1, MON1B, HESX1, IRAK2, ANAPC15, LPGAT1, RNF148, PRMT8,
ROBO2, EPHA4, ACCSL, FCRL5, EXOSC5, BCKDHA, ADGRB2, B3GALT2, MYO16, SCGN, LRRC4C, ANKFN1, BRCC3, ZSCAN16, NR1I3, NNT, PCDHGA9, WDR20, HSP90AA1, SPINK8, SLCO1C1, HECA, OR4X1, NLRP10, ATP1B4,
EMCN, PIGT, MBNL2, ACRV1, ZNF80, ST3GAL6, RPS4Y2, NBPF4, RPL37, IDI2, AGR3, WIPF2, PCDHB9, CEP128, OR4K17, PEDS1, ABRAXAS1, PSG8, LHFPL2, MT2A, FOXC2, MELK, GOLGA1, MMAB, PDCD6IP,
TTC17, ARHGAP31, CLRN1, MITF, TMC5, VWC2L, FUNDC1, OR4N5, CDRT15L2, NFIB, AKR1C4, SNX25, DEFB112, BPIFC, CRYBB2, KRT10, CUL1, TNIP3, SLC25A2, TINAGL1, TRIQK, ITPRID1, STX19, OR51L1, TCF7L2,
GPRASP1, GARRE1, KRTAP1-5, COG3, CR1L, LHFPL3, OR51B2, SMARCAL1, IL24, PRXL2A, TRPA1, TRPS1, IFRD1, KLF9, IRF1, APEX1, PLEKHF2, CAPN13, GPR22, SHOC2, RPRD2, ELK4, HIPK1, CYP4X1, CLEC3A,
RPL3L, SGF29, BATF, PTCHD4, IPO5, NXF2B, CDKN1B, SDCBP, SPNS3, TEX47, FOLR2, FOXR1, LCMT1, TNPO1, UBC, SH2D3C, LY6G6F, MSGN1, OR10V1, LMO7, RAB40AL, ABHD1, TAB3, TRIM69, AWAT1,
OAZ3, UTP14C, OCM, ECRG4, TSSK1B, ANKRD30B, INSL6, DPY19L2, LRRC9, ADH7, TRIM42, S100PBP, MSS51, KCNK2, GSTA1, LRRD1, KNL1, SYTL5, TOR3A, CRNKL1, CACYBP, ST13, PHACTR3, TLX3, SLX4IP,
VEGFD, OR7D2, DISP1, FBXO17, LIPN, ANKEF1, AGTR1, NEK11, ZNRF4, SERPINB12, SMIM11, PPDPFL, ACBD5, CARD16, MMRN1, POF1B, PHF20L1, TCN1, PSMB5, S100B, SMC1A, MYOM2, ARSG, SRSF8, SLC25A30,
KLHL8, CLEC18B, OR12D3, BCL2L2, AHR, GAS2L2, YAP1, FAM110B, P2RY14, OR14K1, DYNAP, HSD17B13, AKAP13, IFITM1, THAP6, PRKCG, MUSK, DCBLD1, NDNF, OR2T12, FOXN3, CT83, CBLIF, TCEAL8, CBLN2,
ZBTB25, TNFSF18, UGT1A1, DPPA4, RHOJ, ZNF83, DRC2, IFT88, OR5D18, GINM1, BOD1L1, ZNF30, DPYD, MRPS33, PLP1, CCNB3, USP17L1, OR5D14, SPMIP3, ACKR1, STOML3, TSPAN19, LRRIQ1, GMNC, KIT,
OR9I1, SLC50A1, TMEM31, PPAN-P2RY11, OR9G4, SACK1B, RASL12, KBTBD13, DYNC2H1, GDAP1, ANO3, VCAN, TMEM225B, PRPF4, CDC26, BMX, IGFL4, ALG14, TRAPPC3L, PRKRIP1, SLC71A1, UGP2, PAPSS2, RAB43, ZNF596,
STAMBPL1, MOB1B, CXXC1, PREX2, ZNF2, ACSF3, WDR36, TBL1XR1, CLEC16A, TSPY10, USP17L10, KLRD1, WWTR1, STX12, GLMN, SUMF2, MAGED2, FBXW10B, WDR75, PKD2L2, PDE11A, COMMD2, SIAE, ZBTB40, RERGL,
AICDA, PRSS54, GINS3, LCK, COL19A1, HEY2, LRRTM2, TSSK4, ZNF292, CD69, UBA1, MEP1B, INSC, TTC5, OR11A1, MRPL47, NDUFB5, OR2T8, SELE, SAMD12, LMNTD1, AQP8, IFIT2, STXBP3, AKR1B10,
CWF19L2, ANP32D, OR51A4, FAM236A, CHRNB4, ZFY, OR4E2, FABP4, OR5A2, CYBB, HLA-F, GPAT4, SLC29A1, SAP30, MYOZ2, HTN1, HTN3, OTOA, PLSCR5, TRIM49B, TRIM49C, CLEC4A, RPS4X, MIER3, BCL11B,
CKAP4, P2RY2, OR6F1, MRPS22, DSCAM, OR8B8, SNX27, ANXA10, NCAM1, CDH18, GNAO1, CASR, ST6GALNAC5, RHOQ, OR2J2, PIK3C2G, PHYH
